Disease: achromatopsia 7
Species: Danio rerio
Database: Alliance of Genome Resources disease annotations
Description: An achromatopsia that has material basis in homozygous or compound heterozygous mutation in the ATF6 gene on chromosome 1q23.
Identifier: DOID:0110009
Synonyms: ACHM7; ATF6-related condition; ATF6-RELATED DISORDERS
Parent terms: is a autosomal recessive disease; is a achromatopsia
Evidence codes: IEA electronic annotation

Associated genes (1):
- atf6 (activating transcription factor 6): implicated via orthology, IEA based on ATF6 (Hsa), Atf6 (Mmu)
